# Graves Disease

Organism: Homo sapiens
Source: Comparative Toxicogenomics Database

Marker or mechanism genes (22):
- RNASET2 (ribonuclease T2): PMID 21841780
- IFIH1 (interferon induced with helicase C domain 1): PMID 17535987
- ARID5B (AT-rich interaction domain 5B): PMID 22446963
- TSHB (thyroid stimulating hormone subunit beta): PMID 33132244
- PTPN22 (protein tyrosine phosphatase non-receptor type 22): PMID 21190368
- IL17A (interleukin 17A): PMID 33132244
- FCRL3 (Fc receptor like 3): PMID 21841780
- B3GNT2 (UDP-GlcNAc:betaGal beta-1,3-N-acetylglucosaminyltransferase 2): PMID 22446963
- IL6 (interleukin 6): PMID 16372246
- CTLA4 (cytotoxic T-lymphocyte associated protein 4): PMID 19731979, 21841780, 23104008
- IL4 (interleukin 4): PMID 33132244
- TPO (thyroid peroxidase): PMID 33132244
- TNFRSF8 (TNF receptor superfamily member 8): PMID 16372246
- GC (GC vitamin D binding protein): PMID 12050214
- TG (thyroglobulin): PMID 33132244
- TNFSF8 (TNF superfamily member 8): PMID 16372246
- CD4 (CD4 molecule): PMID 33132244
- IFNG (interferon gamma): PMID 33132244
- TSHR (thyroid stimulating hormone receptor): PMID 1955520, 21841780
- TGFB1 (transforming growth factor beta 1): PMID 33132244
- PDCD1 (programmed cell death 1): PMID 33132244
- IL6R (interleukin 6 receptor): PMID 16372246

Identifier: MESH:D006111
